Organism: Candida albicans SC5314
Source: Gene Ontology annotations
Aspect: biological process
Evidence codes: IMP mutant phenotype

Genes annotated directly (1):
- SIR2 (Sir2p): acts upstream of or within, IMP PMID:38682948

Further genes annotated to more specific terms (2):
CMI1 PRA1

GO term: symbiont-mediated suppression of host immune response
A process in which a symbiont interferes with, inhibits or disrupts the normal execution of an immune response of the host organism. The immune response is any immune system process that functions in the calibrated response of an organism to a potential internal or invasive threat. The host is defined as the larger of the organisms involved in a symbiotic interaction.
Identifier: GO:0052562
Synonyms: down regulation by symbiont of host immune response; down-regulation by symbiont of host immune response; downregulation by symbiont of host immune response; negative regulation by symbiont of host immune response; suppression by symbiont of host immune response
Parent terms: is a symbiont-mediated perturbation of host immune response
Child terms with annotated genes: symbiont-mediated suppression of host adaptive immune response (1); symbiont-mediated suppression of host innate immune response (1)
